Gene set: EMG1
Species: Homo sapiens
Database: Harmonizome dataset Pathway Commons Protein-Protein Interactions
Description: EMG1 N1-specific pseudouridine methyltransferase. This gene encodes an essential, conserved eukaryotic protein involved in ribosome biogenesis. In yeast, the related protein is a component of the small subunit processome and is essential for biogenesis of the ribosomal 40S subunit. A mutation in this gene has been associated with Bowen-Conradi syndrome.[provided by RefSeq, May 2010] (NCBI Entrez Gene Database, 10436)
Link: http://www.ncbi.nlm.nih.gov/gene/10436
Set type: interacting protein
Association: protein-protein associations from low-throughput or high-throughput protein-protein interaction data
Measurement: association by data aggregation

Genes (1037):
A1CF, AARS1, ABCF1, ABT1, ACACA, ACLY, ACOT13, ACOT9, ACTBL2, ACTN4, ACTR3, ADD1, ADD3, AFDN, AGBL1, AHNAK, AIFM1, AIMP1, AIMP2, AKAP1, AKAP8, AKR1C1, ALDH1B1, ALDOA, ALKBH5,
ALYREF, ANP32B, ANXA1, ANXA2, ANXA3, AP2A1, AP2A2, AP2B1, AP2M1, APEX1, API5, APOBEC3C, APP, ARF6, ARHGEF1, ARHGEF2, ARHGEF4, ARL2, ARPC3, ARPC4, ARRB1, ASCC3, ASF1A, ASPH, ATAD3A,
ATIC, ATP5F1A, ATP5F1B, ATP5F1C, ATP5F1D, ATP5PB, ATP5PD, ATP5PO, ATP6V1B2, ATXN2L, AUH, BAG2, BAG6, BCAS2, BCLAF1, BMP2K, BMS1, BROX, BUD23, BUD31, BYSL, BZW2, C19orf53, C1QBP, CACYBP,
CALD1, CAMK2G, CAMSAP3, CAND1, CAP1, CAPRIN1, CAPZA1, CAPZB, CAVIN1, CAVIN3, CBX3, CCAR1, CCDC124, CCDC86, CCDC88C, CCT2, CCT3, CCT4, CCT5, CCT6A, CCT7, CCT8, CDC42, CDC5L, CDK2AP1,
CDKN2AIP, CELF1, CELF2, CFAP410, CFL1, CHCHD1, CHD3, CHLSN, CIRBP, CKAP4, CKAP5, CLIC2, CLIC5, CLNS1A, CLPB, CLTB, CLTC, CNBP, CNN2, CNOT1, CNP, COBLL1, COL17A1, COLGALT1, COMT,
COPB1, COPE, CORO1B, CORO1C, CPNE1, CPSF1, CPSF2, CPSF3, CPSF6, CPSF7, CPT1A, CRYBG1, CSDE1, CSNK2A1, CSNK2B, CSTF1, CSTF2, CSTF3, CTCF, CTNND1, CTSE, CUL1, CUL2, CUL3, CUL4A,
CUL4B, CUL5, CWF19L1, DAB2, DAP3, DARS1, DARS2, DAZAP1, DBR1, DCXR, DDB1, DDOST, DDRGK1, DDX1, DDX17, DDX18, DDX21, DDX23, DDX27, DDX28, DDX39B, DDX3X, DDX3Y, DDX42, DDX46,
DDX47, DDX5, DDX50, DDX54, DDX55, DDX56, DDX6, DECR1, DECR2, DHCR24, DHRS2, DHX15, DHX16, DHX30, DHX38, DHX8, DHX9, DIAPH1, DIMT1, DIS3, DKC1, DLD, DNAH1, DNAJB1, DNAJC13,
DNAJC9, DPY30, DRG1, DTYMK, DUS3L, ECPAS, EED, EEF1A1, EEF1A2, EEF1B2, EEF1D, EEF1E1, EEF1G, EEF2, EFTUD2, EHHADH, EIF2A, EIF2S1, EIF2S2, EIF2S3, EIF3A, EIF3B, EIF3C, EIF3D, EIF3E,
EIF3F, EIF3G, EIF3H, EIF3I, EIF3K, EIF3L, EIF3M, EIF4A1, EIF4B, EIF4E, EIF4G1, EIF4H, EIF5, EIF5B, ELAVL1, EML4, ENO1, EPB41, EPB41L1, EPB41L2, EPN1, EPRS1, EPS15, ERCC4, ERH,
ERI1, ERLIN2, ESF1, ESYT1, ESYT2, EWSR1, EXOSC4, EXOSC5, EXOSC6, EXOSC7, EXOSC9, FAM120A, FAR1, FARP1, FARSB, FASTKD2, FAU, FBL, FCF1, FDFT1, FEN1, FERMT3, FGFBP1, FHOD1, FIP1L1,
FLNA, FLNB, FLOT1, FLOT2, FMR1, FN1, FSCN1, FUBP1, FUBP3, FUS, FXR1, G3BP1, G3BP2, G6PD, GALE, GAPDH, GAR1, GART, GCN1, GDI2, GEMIN5, GLRX3, GLUD1, GMPS, GNAI3,
GNL2, GNL3, GPATCH4, GPKOW, GRB7, GRWD1, GSTK1, GSTO1, GTF2B, GTF2E1, GTF2E2, GTF2I, GTF3C1, GTF3C2, GTF3C4, GTF3C5, GTPBP1, GTPBP10, GTPBP4, GUF1, GVINP1, H1-0, H1-1, H1-10, H1-2,
H1-3, H1-4, H1-5, H2AC1, H2AX, H2AZ2, H2BC11, H2BC12L, H2BC21, H3-3A, H4C6, HACD3, HADHA, HADHB, HARS1, HARS2, HDAC1, HDLBP, HECW2, HEXIM1, HEXIM2, HIVEP1, HKDC1, HMGA1, HMGB1,
HMGB2, HMGB3, HNF4A, HNRNPA0, HNRNPA1, HNRNPA2B1, HNRNPA3, HNRNPAB, HNRNPC, HNRNPD, HNRNPDL, HNRNPF, HNRNPH1, HNRNPH2, HNRNPH3, HNRNPK, HNRNPL, HNRNPLL, HNRNPM, HNRNPR, HNRNPU, HNRNPUL2, HP1BP3, HPSE, HS2ST1,
HSCB, HSD17B4, HSD17B8, HSDL2, HSPA1B, HSPA5, HSPA8, HSPA9, HSPG2, HTATSF1, IARS1, IDI1, IFI16, IGF2BP1, IGF2BP2, IGF2BP3, IGF2R, IK, IL7R, ILF2, ILF3, ILK, IMP3, IMPDH2, INTS3,
IPO4, IPO5, IQGAP1, ITGA4, ITGA5, ITGAV, ITGB1, KANK2, KARS1, KCNAB2, KCTD12, KHDRBS1, KHSRP, KIDINS220, KPNA2, KPNB1, KRT1, KRT10, KRT18, KRT2, KRT31, KRT5, LAD1, LAMA5, LARP1,
LARP4, LARS1, LASP1, LCP1, LDHA, LDHB, LGALS1, LIG3, LIN7C, LONP1, LRBA, LRPPRC, LRRC47, LRRC59, LSG1, LSM1, LSM12, LSM14A, LSM14B, LSM2, LSM3, LSM6, LSM7, LUC7L, LUC7L2,
LUC7L3, LYAR, LYZ, MACF1, MAGT1, MAP1S, MAP4, MAP4K4, MAPRE1, MARCKS, MARCKSL1, MARK2, MARS1, MATR3, MCM2, MCM3, MCM4, MCM5, MCM6, MDH2, MDN1, ME2, MED1, METTL1, MGME1,
MICU1, MICU2, MOGS, MPG, MPHOSPH10, MPO, MPP1, MRM1, MRPL11, MRPL12, MRPL13, MRPL15, MRPL16, MRPL18, MRPL40, MRPL41, MRPL48, MRPL9, MRPS11, MRPS12, MRPS14, MRPS15, MRPS16, MRPS17, MRPS18B,
MRPS18C, MRPS2, MRPS23, MRPS26, MRPS27, MRPS28, MRPS31, MRPS34, MRPS35, MRPS6, MRPS7, MRPS9, MRTO4, MSH2, MSH6, MSN, MTDH, MTFMT, MTHFD1, MTHFD1L, MTREX, MYBBP1A, MYH10, MYH9, MYL12B,
MYL4, MYL6, NAA15, NAA38, NAA80, NACA, NAE1, NAP1L1, NAPA, NAPG, NARS1, NARS2, NAT10, NCAPD3, NCBP1, NDUFA2, NDUFA5, NDUFA9, NDUFS3, NDUFV2, NECAP2, NEDD8, NELFA, NELFB, NELFCD,
NELFE, NFATC2IP, NHP2, NIPSNAP1, NME1, NME2, NMT1, NOA1, NOB1, NOC2L, NOC3L, NOC4L, NOLC1, NOM1, NONO, NOP14, NOP16, NOP53, NOP56, NOP58, NOP9, NPLOC4, NPM1, NSRP1, NSUN2,
NUCLEOLIN, NUDT21, NUFIP2, NUP155, NUP205, NUP210, NUSAP1, NXF1, OLA1, ONECUT1, P4HB, PA2G4, PABPC1, PABPC4, PABPN1, PAFAH1B2, PAICS, PARN, PARP1, PATL1, PBXIP1, PCBP1, PCBP2, PCBP3, PCNA,
PDAP1, PDCD10, PDCD5, PDF, PDHB, PDIA6, PDLIM5, PECR, PEG10, PEG3, PELP1, PES1, PFKL, PFKP, PGAM5, PGD, PGK1, PHB1, PHF5A, PHGDH, PI4KA, PIAS1, PIAS2, PICALM, PIP4K2A,
PKM, PKP3, PLCD3, PLEC, PLK1, PLOD1, PLRG1, PNO1, PNPLA6, POLD1, POLD2, POLD3, POLDIP3, POLR1A, POLR1C, POLR1G, POLR2A, POLR2B, POLR2C, POLR2E, POLR2H, POLR2I, POLR3A, POLR3C, POLR3D,
POLRMT, POP1, POP4, POP5, PPID, PPIL4, PPP1CA, PPP1R10, PPP2CA, PPP2R1A, PRDX3, PRDX6, PRKCB, PRKCI, PRKDC, PRMT1, PRMT5, PRP4K, PRPF19, PRPF3, PRPF31, PRPF4, PRPF6, PRPF8, PRPS2,
PRRC2A, PRRC2C, PSMA2, PSMA5, PSMA6, PSMB1, PSMB2, PSMB3, PSMB5, PSMB7, PSMC6, PSMD11, PSMD13, PSME1, PSMG1, PSMG2, PSPC1, PTBP1, PTBP3, PTCD3, PTGES3, PTRH2, PUF60, PUM3, PUS1,
PUS7, PUS7L, PYCR3, QARS, QKI, RAB10, RAB11B, RAB35, RAB5C, RAB7A, RAC1, RAE1, RALY, RANBP2, RAP1B, RAP2B, RARS1, RARS2, RASAL3, RBBP4, RBM10, RBM12, RBM14, RBM15, RBM17,
RBM19, RBM22, RBM26, RBM27, RBM3, RBM39, RBM42, RBMX, RCC1, RCC2, RECQL, RFC1, RFC2, RFC3, RFC4, RFC5, RNASEH1, RNH1, RNMT, RPA1, RPA2, RPA3, RPL10, RPL10A, RPL11,
RPL12, RPL13, RPL13A, RPL14, RPL15, RPL17, RPL18, RPL19, RPL21, RPL22, RPL23, RPL23A, RPL24, RPL26, RPL26L1, RPL27, RPL27A, RPL28, RPL29, RPL3, RPL30, RPL31, RPL32, RPL35, RPL35A,
RPL36, RPL36A, RPL38, RPL4, RPL5, RPL6, RPL7, RPL7A, RPL8, RPLP1, RPLP2, RPN1, RPP30, RPP38, RPS10, RPS11, RPS12, RPS13, RPS14, RPS15, RPS15A, RPS16, RPS17, RPS18, RPS19BP1,
RPS2, RPS20, RPS23, RPS24, RPS25, RPS26, RPS27, RPS28, RPS29, RPS3, RPS3A, RPS4X, RPS4Y1, RPS4Y2, RPS6, RPS7, RPS8, RPS9, RPSA, RRP12, RRS1, RSL1D1, RSU1, RTCA, RTCB,
RTRAF, RUVBL1, RUVBL2, RXRB, S100A10, SAFB2, SAR1A, SART1, SCAF4, SCN1A, SCRIB, SDAD1, SEC22B, SEC23B, SEC24C, SEC61B, SEPTIN2, SEPTIN9, SERBP1, SET, SF1, SF3A1, SF3A2, SF3A3, SF3B1,
SF3B2, SF3B3, SF3B4, SF3B5, SFPQ, SGPL1, SHMT2, SIPA1, SLC1A3, SLC25A1, SLC25A3, SLC25A38, SLC27A2, SLC3A2, SLIRP, SLTM, SMAP2, SMARCAL1, SMARCC1, SMCHD1, SMU1, SMURF2, SNAP23, SND1, SNRNP200,
SNRNP70, SNRPA, SNRPA1, SNRPB, SNRPB2, SNRPC, SNRPD1, SNRPD2, SNRPD3, SNRPE, SNU13, SOX15, SPATS2L, SPTBN1, SREK1, SRI, SRP14, SRP9, SRPRA, SRPRB, SRRT, SRSF1, SRSF11, SRSF2, SRSF3,
SRSF4, SRSF5, SRSF6, SRSF7, SRSF9, SSB, SSBP1, SSR4, SSRP1, ST13, STIP1, STOM, STON2, STRAP, STX4, STXBP3, SUB1, SUMO3, SUPT4H1, SUPT5H, SUPV3L1, SYMPK, SYNCRIP, SYNE1, TAF15,
TARDBP, TARS1, TARS2, TBL2, TCP1, TECR, TFAM, TFB2M, TFPI, TFRC, TGM2, THBS1, THRAP3, THUMPD1, TIA1, TIAL1, TJP1, TJP2, TK1, TKT, TLN1, TMEM109, TMEM214, TOE1, TOP1,
TOX4, TP53, TPM3, TPR, TRA2A, TRA2B, TRAP1, TRIM25, TRIM28, TRIM29, TRMT112, TRMT2A, TRMT6, TRMT61A, TSLIG2, TSLIG3A, TSLIG3B, TSN, TSR1, TTC9C, TTLL12, TUBA1C, TUBA4A, TUBB, TUBB4B,
TUBB6, TUFM, TXN, U2AF1, U2AF2, U2SURP, UBA52, UBAP2L, UBC, UBE2L3, UBE2M, UBE2N, UFL1, UHRF1, USP10, USP15, USP39, USP7, UTP14A, UTP23, UTP3, VAPA, VARS2, VASP, VCL,
VPS26A, VPS28, VPS35, XAB2, XPO1, XRCC1, XRCC5, XRCC6, XRN2, YARS2, YBX1, YBX3, YES1, YTHDF1, YTHDF2, YTHDF3, YWHAB, YWHAE, YWHAG, YWHAH, YWHAQ, YWHAZ, ZC2HC1A, ZC3H11A, ZC3H14,
ZC3H15, ZC3H4, ZC3HAV1, ZCCHC3, ZCCHC8, ZFP91, ZFR, ZNF326, ZNF787, ZRANB2, ZW10, ZYX
